Relations of Homo sapiens H4C5 in curated interaction databases, through Pathway Commons (part 1 of 3)

H4C5 interacts with AAAS (BioGRID) [PMID 30804502]; AAR2 (BioGRID) [PMID 28515276]; AATF (BioGRID) [PMID 30804502, 31363146]; ABCC1 (BioGRID) [PMID 30804502]; ABCF2 (BioGRID) [PMID 30804502]; ABRAXAS1 (BioGRID) [PMID 30804502]; ACACB (IntAct/BioGRID) [PMID 28514442]; ACD (BioGRID) [PMID 30804502]; ACE (IntAct) [PMID 24502978]; ACE2 (BioGRID) [PMID 36057605]; ACIN1 (BioGRID) [PMID 30804502]; ACOT7 (IntAct) [PMID 24502978]; ACSBG1 (IntAct) [PMID 24502978]; ACSL3 (BioGRID) [PMID 30804502]; ACTA1 (BioGRID) [PMID 30804502]; ACTB (BioGRID) [PMID 30804502]; ACTG1 (BioGRID) [PMID 23160995, 30804502]; ACTL6A (BioGRID) [PMID 30804502]; ACTL8 (BioGRID) [PMID 30804502]; ACTN2 (IntAct/BioGRID) [PMID 25910212]; ACTR5 (IntAct/BioGRID) [PMID 27248496, 29643506, 30804502]; ACTR6 (BioGRID) [PMID 30804502]; ACTR8 (BioGRID) [PMID 27248496, 30804502]; ADAR (BioGRID) [PMID 30804502]; ADIPOQ (BIND) [PMID 15688037].
H4C5 interacts with ADNP (BioGRID) [PMID 30804502]; AFG1L (BIND) [PMID 15688035]; AFG2A (BioGRID) [PMID 30804502]; AFG2B (BioGRID) [PMID 30804502]; AFG3L2 (BioGRID) [PMID 30804502]; AGPAT2 (BioGRID) [PMID 30804502]; AGR2 (BioGRID) [PMID 30575818]; AHCTF1 (BioGRID) [PMID 30804502]; AHCYL1 (BioGRID) [PMID 35831314]; AHDC1 (BioGRID) [PMID 30804502]; AHNAK (BioGRID) [PMID 27248496, 30804502]; AHSA1 (IntAct) [PMID 24502978]; AIMP1 (BioGRID) [PMID 27248496]; AIMP2 (BioGRID) [PMID 30804502]; AKAP12 (BIND) [PMID 15688035]; AKAP8 (BioGRID) [PMID 30804502]; AKTIP (BioGRID) [PMID 27512140]; ALDH8A1 (BIND) [PMID 15688035]; ALYREF (BioGRID) [PMID 30804502]; ANAPC1 (BioGRID) [PMID 27248496, 30804502]; ANAPC10 (BioGRID) [PMID 30804502]; ANAPC15 (BioGRID) [PMID 30804502]; ANAPC16 (BioGRID) [PMID 30804502]; ANAPC2 (BioGRID) [PMID 30804502]; ANAPC5 (BioGRID) [PMID 30804502].
H4C5 interacts with ANAPC7 (BioGRID) [PMID 27248496, 30804502]; ANKRD11 (BioGRID) [PMID 30804502]; ANLN (BioGRID) [PMID 31586073]; ANP32A (BioGRID) [PMID 11163245, 15136563]; ANP32B (BioGRID) [PMID 18039846]; ANP32E (IntAct/BioGRID) [PMID 24463511, 27248496]; ANXA2 (BioGRID) [PMID 30804502]; AP2A1 (BioGRID) [PMID 30804502]; AP3B1 (BioGRID) [PMID 27248496]; APOBEC3C (BioGRID) [PMID 27248496]; APP (BioGRID) [PMID 21832049]; APTX (BioGRID) [PMID 30804502]; AR (BioGRID) [PMID 32814769]; ARAF (BioGRID) [PMID 29777862]; ARFIP1 (BioGRID) [PMID 22863883]; ARGLU1 (BioGRID) [PMID 30804502]; ARHGAP11A (BioGRID) [PMID 30804502]; ARHGAP24 (BioGRID) [PMID 36168627]; ARID1A (BioGRID) [PMID 27248496, 30804502]; ARID2 (BioGRID) [PMID 27248496]; ARID4A (BioGRID) [PMID 22247551, 30804502]; ARID4B (BioGRID) [PMID 30804502]; ARID5B (BioGRID) [PMID 30804502]; ARIH2 (BioGRID) [PMID 31253590]; ARL2 (BioGRID) [PMID 35844135].
H4C5 interacts with ARL6IP4 (BioGRID) [PMID 30804502]; ARL6IP6 (BioGRID) [PMID 30804502]; ARMC12 (BioGRID) [PMID 30026490]; ARNT (BioGRID) [PMID 30804502]; ARPC4 (BIND) [PMID 15688037]; ARRB1 (IntAct/BioGRID) [PMID 17620599]; ASB16 (BioGRID) [PMID 24337577]; ASB9 (BioGRID) [PMID 24337577]; ASF1A (BIND/IntAct/DIP/BioGRID) [PMID 15664198, 19862764, 20393127, 21724829, 22407294, 23075851 and 8 more]; ASF1B (IntAct/DIP/BioGRID) [PMID 20953179, 23075851, 24981860, 26167883, 28514442, 33961781 and 1 more]; ASH2L (BioGRID) [PMID 27248496, 30804502]; ASPH (BioGRID) [PMID 30804502]; ASXL1 (BioGRID) [PMID 36180891]; ASXL2 (BioGRID) [PMID 11742995, 17925393, 23431171, 26625199, 30804502, 36180891]; ASXL3 (BioGRID) [PMID 36180891]; ATAD2 (IntAct/BioGRID) [PMID 20855524, 24502978]; ATAD3A (BioGRID) [PMID 30804502]; ATAD5 (BioGRID) [PMID 27248496, 30804502]; ATF1 (BioGRID) [PMID 25192599, 30804502]; ATF2 (BioGRID) [PMID 30804502]; ATF3 (BioGRID) [PMID 30804502]; ATF7 (BioGRID) [PMID 30804502]; ATG5 (BioGRID) [PMID 33024031]; ATOH1 (IntAct) [PMID 25490446]; ATP1A1 (BioGRID) [PMID 27248496].
H4C5 interacts with ATP1A2 (IntAct/BioGRID) [PMID 28514442]; ATP1A4 (IntAct/BioGRID) [PMID 28514442]; ATP2A1 (IntAct/BioGRID) [PMID 28514442]; ATP2A2 (BioGRID) [PMID 30804502]; ATP5F1A (BioGRID) [PMID 30804502]; ATP5F1B (BioGRID) [PMID 30804502]; ATP5F1C (BioGRID) [PMID 30804502]; ATP5F1D (BioGRID) [PMID 30804502]; ATP5PD (BioGRID) [PMID 30804502]; ATP5PF (BioGRID) [PMID 30804502]; ATP5PO (BIND/BioGRID) [PMID 15345777, 30804502]; ATR (BioGRID) [PMID 30804502]; ATRX (IntAct/BioGRID) [PMID 23329831, 28514442, 30804502, 33961781]; ATXN7L2 (BioGRID) [PMID 30804502]; ATXN7L3 (BioGRID) [PMID 30804502]; AUP1 (BioGRID) [PMID 30804502]; AURKA (BioGRID) [PMID 30804502]; AURKB (BioGRID) [PMID 31586073]; BABAM1 (BioGRID) [PMID 30804502]; BABAM2 (BioGRID) [PMID 30804502]; BACH1 (BioGRID) [PMID 30804502]; BAG1 (BioGRID) [PMID 34428256]; BAG2 (BioGRID) [PMID 30804502]; BAGE3 (BIND) [PMID 15345777]; BANF1 (BioGRID) [PMID 30804502].
H4C5 interacts with BANP (BioGRID) [PMID 30804502]; BAP1 (BioGRID) [PMID 30804502, 35446349]; BARD1 (BioGRID) [PMID 30804502]; BASP1 (BioGRID) [PMID 27248496]; BAZ1A (BioGRID) [PMID 25533843, 27248496, 30804502]; BAZ1B (BioGRID) [PMID 30804502]; BAZ2A (BioGRID) [PMID 16085498, 30804502]; BAZ2B (BioGRID) [PMID 30804502]; BBX (BioGRID) [PMID 30804502]; BCAS2 (BioGRID) [PMID 30804502]; BCLAF1 (BioGRID) [PMID 30804502]; BCOR (BioGRID) [PMID 30804502]; BCORL1 (BioGRID) [PMID 30804502]; BEND3 (BioGRID) [PMID 30804502]; BHLHE40 (BioGRID) [PMID 30804502]; BIRC3 (BioGRID) [PMID 30948266]; BLM (BioGRID) [PMID 30804502]; BMAL1 (BioGRID) [PMID 30804502]; BMI1 (IntAct/BioGRID) [PMID 20601937, 24457600]; BPTF (IntAct/BioGRID) [PMID 21596426, 30804502]; BRCA1 (IntAct/BioGRID) [PMID 16628214, 30804502]; BRCC3 (BioGRID) [PMID 30804502]; BRD2 (BIND/IntAct/BioGRID) [PMID 14731392, 15688035, 17148447, 19766566, 20709061, 27248496 and 2 more]; BRD3 (BioGRID) [PMID 27248496, 30554943, 30804502]; BRD4 (IntAct/DIP/BioGRID) [PMID 12840145, 18500820, 19766566, 24361270, 24525235, 27248496 and 4 more].
H4C5 interacts with BRD7 (IntAct/BioGRID) [PMID 12489984, 27248496]; BRD8 (IntAct/BioGRID) [PMID 24463511, 30804502]; BRIX1 (BioGRID) [PMID 30804502]; BRMS1 (BioGRID) [PMID 30804502]; BRMS1L (BioGRID) [PMID 27248496, 30804502]; BRPF1 (IntAct) [PMID 25281266]; BRWD1 (BIND) [PMID 15345777]; BRWD3 (BioGRID) [PMID 31753913]; BTF3 (BioGRID) [PMID 33644029]; BTRC (BioGRID) [PMID 36199071]; BUB3 (BioGRID) [PMID 30804502]; BUD31 (BioGRID) [PMID 30804502]; C12orf43 (BioGRID) [PMID 30804502]; C14orf93 (BioGRID) [PMID 30804502]; C16orf87 (BioGRID) [PMID 30804502]; C17orf49 (BioGRID) [PMID 30804502]; C19orf53 (BioGRID) [PMID 30804502]; C1orf174 (BioGRID) [PMID 30804502]; C7orf50 (BioGRID) [PMID 30804502]; CABIN1 (BioGRID) [PMID 30804502]; CACNB3 (BIND) [PMID 15616580]; CACTIN (BioGRID) [PMID 30804502]; CAGE1 (BIND) [PMID 15688035]; CALM1 (BioGRID) [PMID 27248496, 30804502]; CALM2 (BioGRID) [PMID 27248496, 30804502].
H4C5 interacts with CALM3 (BioGRID) [PMID 27248496, 30804502]; CALR (BioGRID) [PMID 35831314]; CAMK2A (IntAct/BioGRID) [PMID 31980649]; CAMK2D (BioGRID) [PMID 27248496]; CAND1 (BioGRID) [PMID 21145461]; CARS1 (BioGRID) [PMID 22863883]; CASP8AP2 (BioGRID) [PMID 30804502]; CASZ1 (BioGRID) [PMID 30804502]; CBL (BioGRID) [PMID 36470425]; CBLL1 (BioGRID) [PMID 30804502]; CBX1 (IntAct/BioGRID) [PMID 21888893, 24981860, 27248496]; CBX2 (IntAct/BioGRID) [PMID 21282530]; CBX3 (IntAct/DIP/BioGRID) [PMID 14578449, 21531907, 21888893, 24981860, 27248496, 30804502]; CBX4 (BioGRID) [PMID 21282530, 30804502]; CBX5 (IntAct/DIP/BioGRID) [PMID 11336697, 15306854, 18404153, 21531907, 21888893, 24981860 and 3 more]; CBX6 (IntAct) [PMID 21282530]; CBX7 (BioGRID) [PMID 16537902]; CBX8 (IntAct/DIP/BioGRID) [PMID 21282530, 21531907, 30804502]; CCAR1 (BioGRID) [PMID 30804502]; CCAT1 (BioGRID) [PMID 34431227]; CCDC12 (BioGRID) [PMID 30804502]; CCDC14 (BIND) [PMID 15688037]; CCDC8 (BioGRID) [PMID 24711643]; CCDC86 (BioGRID) [PMID 27248496, 30804502]; CCN2 (BIND) [PMID 15688035].
H4C5 interacts with CCNA2 (BIND) [PMID 15616580]; CCNB2 (BioGRID) [PMID 30804502]; CCND2 (BIND) [PMID 15616580]; CCNF (BioGRID) [PMID 33729478, 36114006]; CCT2 (BioGRID) [PMID 27248496]; CD247 (IntAct) [PMID 24502978]; CD2BP2 (BioGRID) [PMID 30804502]; CDAN1 (BioGRID) [PMID 24981860]; CDC16 (BioGRID) [PMID 27248496, 30804502]; CDC23 (BioGRID) [PMID 27248496, 30804502]; CDC26 (BioGRID) [PMID 30804502]; CDC27 (BioGRID) [PMID 30804502]; CDC40 (BioGRID) [PMID 30804502]; CDC5L (BioGRID) [PMID 30804502]; CDC6 (BioGRID) [PMID 30804502]; CDC73 (BioGRID) [PMID 30804502]; CDCA2 (BioGRID) [PMID 30804502]; CDCA3 (BIND) [PMID 15616580]; CDCA5 (BioGRID) [PMID 30804502]; CDCA7L (BioGRID) [PMID 30804502]; CDK1 (BioGRID) [PMID 21840486]; CDK13 (BioGRID) [PMID 30804502]; CDK2 (BioGRID) [PMID 21840486]; CDK2AP1 (BioGRID) [PMID 30804502]; CDK4 (BIND) [PMID 15616580].
H4C5 interacts with CDK5RAP2 (BioGRID) [PMID 29162697]; CDK7 (BioGRID) [PMID 36042349]; CDK9 (BioGRID) [PMID 26209609]; CDKAL1 (BioGRID) [PMID 30804502]; CDKN1A (BIND) [PMID 15688035, 15710329, 15765097]; CDKN1B (BIND) [PMID 15616580]; CDY2A (IntAct/BioGRID) [PMID 24981860]; CDY2B (IntAct/BioGRID) [PMID 24981860]; CDYL (BioGRID) [PMID 30804502]; CEBPA (BioGRID) [PMID 30804502]; CEBPB (BioGRID) [PMID 30804502]; CEBPD (BioGRID) [PMID 30804502]; CEBPG (BioGRID) [PMID 30804502]; CEBPZ (BioGRID) [PMID 30804502]; CELF1 (BioGRID) [PMID 27248496, 30804502]; CENPA (IntAct/DIP/BioGRID) [PMID 15009096, 16622419, 19410544, 20080577, 20739937, 21478274 and 5 more]; CENPE (BIND) [PMID 15616580]; CENPF (BioGRID) [PMID 30804502]; CENPQ (IntAct/BioGRID) [PMID 26496610]; CENPS (BioGRID) [PMID 30804502]; CENPV (BioGRID) [PMID 30804502]; CENPX (BioGRID) [PMID 30804502]; CEP250 (BioGRID) [PMID 23443559]; CEP290 (BioGRID) [PMID 30804502]; CEP57 (BioGRID) [PMID 23443559].
H4C5 interacts with CERS2 (BioGRID) [PMID 30804502]; CETN2 (BioGRID) [PMID 27248496, 30804502]; CFAP298 (BIND) [PMID 15345777]; CFAP300 (IntAct/BioGRID) [PMID 30021884]; CFLAR (IntAct) [PMID 24502978]; CFTR (IntAct) [PMID 29924966, 36012204]; CGAS (BIND) [PMID 15688035]; CHAF1A (IntAct/BioGRID) [PMID 21724829, 22228774, 24981860, 28514442, 30804502, 33961781 and 1 more]; CHAF1B (IntAct/BioGRID) [PMID 21724829, 24981860, 28514442, 30804502, 33961781, 35831314]; CHAMP1 (IntAct/BioGRID) [PMID 24981860, 27248496, 30804502]; CHCHD1 (BioGRID) [PMID 32877691]; CHD1L (BioGRID) [PMID 30804502]; CHD2 (BioGRID) [PMID 30804502]; CHD3 (BioGRID) [PMID 27248496, 28977666, 30804502]; CHD4 (BioGRID) [PMID 28977666, 30804502, 32251276, 32744500]; CHD6 (BioGRID) [PMID 30804502]; CHD7 (BioGRID) [PMID 27248496, 30804502]; CHD8 (BioGRID) [PMID 27248496]; CHD9 (BioGRID) [PMID 27248496]; CHERP (BioGRID) [PMID 30804502]; CHMP4B (BioGRID) [PMID 31586073]; CHRAC1 (BioGRID) [PMID 30804502]; CHTOP (BioGRID) [PMID 30804502]; CIC (BioGRID) [PMID 29844126, 30804502]; CIITA (BIND) [PMID 15502823].
H4C5 interacts with CIT (BioGRID) [PMID 31586073]; CITED2 (BIND) [PMID 15688035]; CIZ1 (BioGRID) [PMID 30804502]; CKAP2 (BioGRID) [PMID 30804502]; CKAP4 (BioGRID) [PMID 30804502, 34079125]; CKAP5 (BioGRID) [PMID 30804502]; CLASP2 (BIND) [PMID 15688037]; CLASRP (BioGRID) [PMID 30804502]; CLN6 (BioGRID) [PMID 30804502]; CLOCK (BioGRID) [PMID 30804502]; CLU (BIND) [PMID 15765097]; CMAS (BioGRID) [PMID 30804502]; CMTR1 (BioGRID) [PMID 30320910]; CNGB3 (BIND) [PMID 15765097]; CNOT1 (BioGRID) [PMID 27248496]; CNR1 (BIND) [PMID 15688035]; COIL (BioGRID) [PMID 30804502]; COL23A1 (IntAct/BioGRID) [PMID 30021884]; COPA (BioGRID) [PMID 30804502]; COPB1 (BioGRID) [PMID 27248496]; COPE (BioGRID) [PMID 27248496]; COPRS (IntAct/BioGRID) [PMID 18404153]; COPS2 (BioGRID) [PMID 17339334]; COPS5 (BioGRID) [PMID 21145461]; COX5A (BioGRID) [PMID 30804502].
H4C5 interacts with CPSF1 (BioGRID) [PMID 30804502]; CPSF2 (BioGRID) [PMID 27248496, 30804502]; CPSF3 (BioGRID) [PMID 30804502]; CPSF4 (BioGRID) [PMID 30804502]; CPSF7 (BioGRID) [PMID 30804502]; CPT1A (BioGRID) [PMID 30804502]; CRB2 (BioGRID) [PMID 17190600]; CREB1 (BioGRID) [PMID 30804502]; CREB3L2 (BioGRID) [PMID 30804502]; CREBBP (IntAct/DIP/BioGRID) [PMID 10097092, 11163245, 12566391, 12665567, 14720327, 15005629 and 4 more]; CREM (BioGRID) [PMID 30804502]; CRY1 (IntAct) [PMID 23133559]; CRYZL1 (BIND) [PMID 15345777]; CSE1L (BioGRID) [PMID 27248496]; CSTF2 (BioGRID) [PMID 30804502]; CTAG2 (BIND) [PMID 15765097]; CTBP1 (IntAct) [PMID 31041561]; CTCF (BioGRID) [PMID 30804502]; CTDP1 (BioGRID) [PMID 35831314]; CTDSPL (BIND) [PMID 15688037]; CTDSPL2 (BioGRID) [PMID 30804502]; CTNNB1 (BioGRID) [PMID 27684187]; CTNNBL1 (BioGRID) [PMID 21385873]; CTR9 (BioGRID) [PMID 30804502]; CUL1 (BioGRID) [PMID 22863883, 30804502].
H4C5 interacts with CUL2 (BioGRID) [PMID 21145461]; CUL3 (BioGRID) [PMID 21145461, 35563538]; CUL4A (BioGRID) [PMID 30804502]; CUL4B (BioGRID) [PMID 28225217]; CUL5 (BioGRID) [PMID 21145461]; CUL7 (BioGRID) [PMID 24711643]; CUL9 (BioGRID) [PMID 33705438]; CUX1 (BioGRID) [PMID 27248496, 30804502]; CWC15 (BioGRID) [PMID 30804502]; CXCL10 (BIND) [PMID 15616580]; CXCL8 (BIND) [PMID 15616580]; CXXC1 (BioGRID) [PMID 18082152, 30804502]; CXXC5 (BioGRID) [PMID 30804502]; CYLD (BioGRID) [PMID 27591049]; CYP17A1 (IntAct) [PMID 22927646]; DAG1 (IntAct) [PMID 30914516]; DAXX (IntAct/DIP/BioGRID) [PMID 12140263, 19862764, 21724829, 23075851, 23142979, 24981860 and 6 more]; DBN1 (BioGRID) [PMID 27248496]; DCLRE1A (BioGRID) [PMID 30804502]; DCLRE1B (BioGRID) [PMID 30804502]; DCN (BIND) [PMID 15616580]; DCTN1 (BioGRID) [PMID 27248496]; DDA1 (BioGRID) [PMID 37689310]; DDB1 (IntAct/BioGRID) [PMID 27248496, 30804502, 31142837]; DDB2 (IntAct/BioGRID) [PMID 27248496, 30804502, 31142837].
H4C5 interacts with DDOST (BioGRID) [PMID 30804502]; DDRGK1 (BioGRID) [PMID 32807901]; DDX1 (BioGRID) [PMID 27248496]; DDX11 (BIND) [PMID 15616580]; DDX17 (BioGRID) [PMID 30804502]; DDX18 (BioGRID) [PMID 30804502]; DDX21 (BioGRID) [PMID 30804502]; DDX23 (BioGRID) [PMID 30804502]; DDX24 (BioGRID) [PMID 27248496, 30804502, 35864588]; DDX39B (BioGRID) [PMID 30804502]; DDX3X (IntAct/BioGRID) [PMID 22810585, 30804502]; DDX41 (BioGRID) [PMID 30804502]; DDX42 (BioGRID) [PMID 30804502]; DDX46 (BioGRID) [PMID 30804502]; DDX47 (BioGRID) [PMID 30804502]; DDX5 (BioGRID) [PMID 30804502]; DDX50 (BioGRID) [PMID 30804502]; DDX51 (BioGRID) [PMID 30804502]; DDX52 (BioGRID) [PMID 27248496, 30804502]; DDX54 (BioGRID) [PMID 30804502]; DDX56 (BioGRID) [PMID 30804502]; DEAF1 (BioGRID) [PMID 30804502]; DEK (IntAct/BioGRID) [PMID 12140263, 16696975, 30804502]; DENND3 (IntAct/BioGRID) [PMID 30021884]; DENND6A (BioGRID) [PMID 34079125].
H4C5 interacts with DENR (BioGRID) [PMID 27248496]; DERL1 (BioGRID) [PMID 28137758, 30804502]; DHCR24 (BioGRID) [PMID 30804502]; DHFR2 (BioGRID) [PMID 34079125]; DHX15 (BioGRID) [PMID 30804502]; DHX33 (BioGRID) [PMID 30804502]; DHX38 (BioGRID) [PMID 30804502]; DHX8 (BioGRID) [PMID 30804502]; DHX9 (IntAct/BioGRID) [PMID 24502978, 27248496, 30804502]; DIDO1 (BioGRID) [PMID 30804502]; DKC1 (BioGRID) [PMID 27248496, 30804502]; DLGAP5 (BioGRID) [PMID 30804502]; DMAP1 (IntAct/BioGRID) [PMID 24463511, 30804502]; DNAJA1 (BioGRID) [PMID 27248496, 30804502]; DNAJA2 (IntAct/BioGRID) [PMID 19862764, 27248496, 30804502]; DNAJA3 (BioGRID) [PMID 30804502]; DNAJC1 (BioGRID) [PMID 30804502]; DNAJC19 (BioGRID) [PMID 30804502]; DNAJC28 (BIND) [PMID 15345777]; DNAJC9 (BioGRID) [PMID 19862764, 27248496, 30804502, 33957083, 35271311]; DNASE1L3 (IntAct) [PMID 24502978]; DNHD1 (IntAct) [PMID 24502978]; DNM2 (BioGRID) [PMID 27248496]; DNMT1 (IntAct/BioGRID) [PMID 30021884, 30804502]; DNMT3L (BioGRID) [PMID 17687327].
H4C5 interacts with DNTTIP1 (BioGRID) [PMID 30804502]; DNTTIP2 (BioGRID) [PMID 12786946, 30804502]; DOCK5 (BioGRID) [PMID 30804502]; DPF2 (BioGRID) [PMID 28533407, 29429572]; DPF3 (IntAct) [PMID 18765789]; DPM1 (BioGRID) [PMID 30804502]; DPY30 (BioGRID) [PMID 27248496, 30804502]; DR1 (BioGRID) [PMID 30804502]; DSCAM (BIND) [PMID 15345777]; DSP (BioGRID) [PMID 30804502]; DST (BioGRID) [PMID 30804502]; DTX2 (IntAct/BioGRID) [PMID 30021884]; DTX3L (BioGRID) [PMID 19818714]; DYNC1I2 (BioGRID) [PMID 27248496]; DYNLL1 (BioGRID) [PMID 30804502]; DYRK1A (BioGRID) [PMID 10644696]; E2F6 (BioGRID) [PMID 30804502]; E4F1 (BioGRID) [PMID 30804502]; EBAG9 (BIND) [PMID 15765097]; EBNA1BP2 (BioGRID) [PMID 30804502]; ECT2 (BioGRID) [PMID 31586073]; EDC4 (BioGRID) [PMID 27248496]; EEA1 (BioGRID) [PMID 27248496]; EED (BioGRID) [PMID 24457600, 30804502]; EEF1A1 (BIND) [PMID 15688035].
H4C5 interacts with EEF1E1 (BioGRID) [PMID 30804502]; EEF1G (IntAct) [PMID 24502978]; EFTUD2 (BioGRID) [PMID 28515276, 30804502]; EGFR (IntAct) [PMID 24189400]; EHMT1 (BioGRID) [PMID 30804502, 33961781]; EHMT2 (BioGRID) [PMID 30804502, 33961781]; EI24 (BioGRID) [PMID 30804502]; EID1 (BioGRID) [PMID 11964378]; EIF3E (BioGRID) [PMID 27248496]; EIF3L (BioGRID) [PMID 35831314]; EIF4A3 (IntAct/BioGRID) [PMID 23084401, 27248496, 30804502]; EIF4B (BioGRID) [PMID 29228324]; EIF4G2 (BioGRID) [PMID 30804502]; EIF5A (IntAct) [PMID 24502978]; EIF6 (BioGRID) [PMID 30804502]; ELAVL1 (BioGRID) [PMID 30804502]; ELF2 (BioGRID) [PMID 30804502]; ELF4 (BioGRID) [PMID 30804502]; ELK4 (IntAct/BioGRID) [PMID 31980649]; ELOB (BioGRID) [PMID 30804502]; ELOC (BioGRID) [PMID 30804502]; ELOVL1 (BioGRID) [PMID 30804502]; ELP3 (BioGRID) [PMID 11818576]; EMD (BioGRID) [PMID 30804502]; EME1 (BioGRID) [PMID 30804502].
H4C5 interacts with EMSY (BioGRID) [PMID 30804502]; EMX2 (IntAct/BioGRID) [PMID 30021884]; ENO2 (BIND) [PMID 15616580]; ENPP2 (BIND) [PMID 15765097]; ENY2 (BioGRID) [PMID 30804502]; EP300 (BIND/BioGRID) [PMID 8945521, 10607594, 11163245, 11689053, 11689448, 11691934 and 33 more]; EP400 (IntAct/BioGRID) [PMID 24463511, 27248496, 30804502]; EPB41L2 (BioGRID) [PMID 27248496]; EPC1 (IntAct/BioGRID) [PMID 24463511, 30804502]; EPC2 (IntAct/BioGRID) [PMID 24463511, 30804502]; EPHA3 (BIND) [PMID 15688037]; EPN1 (BioGRID) [PMID 35271311]; EPOP (BioGRID) [PMID 30804502]; EPPK1 (BioGRID) [PMID 27248496]; EPRS1 (BioGRID) [PMID 27248496, 30804502]; EPS15 (BioGRID) [PMID 19380743]; ERC1 (BIND) [PMID 15616580]; ERCC6 (BioGRID) [PMID 11003660]; ERF (BioGRID) [PMID 30804502]; ERH (BioGRID) [PMID 27248496, 30804502]; ESCO1 (BioGRID) [PMID 30804502]; ESR2 (IntAct/BioGRID) [PMID 21182203, 21951318]; ESYT2 (BioGRID) [PMID 30804502]; ETAA1 (IntAct/BioGRID) [PMID 26496610]; EVA1C (BIND) [PMID 15345777].
H4C5 interacts with EWSR1 (IntAct/BioGRID) [PMID 24502978, 30804502]; EXO1 (BioGRID) [PMID 30804502, 32966758]; EXOC2 (BioGRID) [PMID 27248496]; EXOC3 (BioGRID) [PMID 27248496]; EXOC4 (BioGRID) [PMID 27248496]; EXOC7 (BioGRID) [PMID 27248496]; EXOSC1 (BioGRID) [PMID 30804502]; EXOSC10 (BioGRID) [PMID 30804502]; EXOSC2 (BioGRID) [PMID 30804502]; EXOSC3 (BioGRID) [PMID 30804502]; EXOSC4 (BioGRID) [PMID 30804502]; EXOSC6 (BioGRID) [PMID 30804502]; EXT1 (BIND) [PMID 15765097]; EYA4 (BioGRID) [PMID 30804502]; EZH2 (BioGRID) [PMID 24457600, 27248496, 30804502, 36517590]; EZR (BIND) [PMID 15688035]; FA2H (BioGRID) [PMID 30804502]; FAAP24 (BioGRID) [PMID 30804502]; FADS1 (BioGRID) [PMID 30804502]; FAF1 (BioGRID) [PMID 22863883]; FANCA (BioGRID) [PMID 30804502]; FANCD2 (BioGRID) [PMID 22828868, 31180492]; FANCM (BioGRID) [PMID 30804502]; FAU (BioGRID) [PMID 30804502]; FBL (BioGRID) [PMID 27248496, 30804502].
H4C5 interacts with FBP1 (BioGRID) [PMID 32041737]; FBXL6 (BioGRID) [PMID 30804502]; FBXO11 (BioGRID) [PMID 30804502]; FBXO28 (BioGRID) [PMID 30804502]; FBXO6 (BioGRID) [PMID 22268729]; FBXO8 (BIND) [PMID 15616580]; FBXW7 (BioGRID) [PMID 33658012]; FEN1 (DIP) [PMID 26751069]; FGF2 (BIND) [PMID 15616580]; FGFR1 (BIND) [PMID 15765097]; FH (IntAct/DIP/BioGRID) [PMID 26237645]; FHIT (BIND) [PMID 15688037]; FHL2 (BioGRID) [PMID 30804502]; FIP1L1 (BioGRID) [PMID 30804502]; FIZ1 (BioGRID) [PMID 30804502]; FKBP11 (BioGRID) [PMID 30804502]; FKBP14 (IntAct/BioGRID) [PMID 19862764]; FLYWCH1 (BioGRID) [PMID 30804502]; FMR1 (BioGRID) [PMID 30804502]; FN1 (BioGRID) [PMID 19738201]; FNBP4 (BioGRID) [PMID 30804502]; FNDC3A (BioGRID) [PMID 32963011]; FOLR1 (BioGRID) [PMID 34185411]; FOS (BioGRID) [PMID 30804502]; FOSL1 (BioGRID) [PMID 30804502].
H4C5 interacts with FOSL2 (BioGRID) [PMID 30804502]; FOXC1 (BioGRID) [PMID 30804502]; FOXK1 (BioGRID) [PMID 30804502]; FOXK2 (BioGRID) [PMID 30804502]; FOXL2 (BioGRID) [PMID 30804502]; FOXO1 (BioGRID) [PMID 36964488]; FOXO3 (BIND) [PMID 15688035]; FOXP4 (BIND) [PMID 15688035]; FRG1 (BioGRID) [PMID 30804502]; FTSJ3 (BioGRID) [PMID 30804502]; FUBP3 (BioGRID) [PMID 30804502]; FUS (IntAct/BioGRID) [PMID 25192599, 27460707, 30804502]; FYTTD1 (BioGRID) [PMID 30804502]; G2E3 (BioGRID) [PMID 30804502]; GABARAP (IntAct) [PMID 20562859]; GABARAPL1 (IntAct) [PMID 20562859]; GABARAPL2 (IntAct) [PMID 20562859]; GAP43 (BIND/BioGRID) [PMID 15688037, 33961781]; GAPDH (BIND/IntAct) [PMID 15616580, 25417112]; GAR1 (BioGRID) [PMID 30804502]; GARS1 (BioGRID) [PMID 22863883]; GART (BIND) [PMID 15345777]; GATA2 (BioGRID) [PMID 30804502]; GATA6 (BioGRID) [PMID 30804502]; GATAD1 (BioGRID) [PMID 30804502].
H4C5 interacts with GATAD2A (BioGRID) [PMID 16415179, 30804502]; GATAD2B (BioGRID) [PMID 16415179, 30804502]; GCG (BioGRID) [PMID 30713523]; GET1 (BIND) [PMID 15345777]; GFPT1 (BioGRID) [PMID 22863883]; GJA1 (BIND) [PMID 15688035]; GJB1 (BIND) [PMID 15616580]; GLDC (BioGRID) [PMID 34244482]; GLI1 (IntAct) [PMID 25490446]; GLYR1 (BioGRID) [PMID 30804502]; GNAS (BioGRID) [PMID 33961781]; GNB2 (BioGRID) [PMID 23326349]; GNL3 (BioGRID) [PMID 30804502]; GOSR1 (BioGRID) [PMID 30804502]; GPATCH1 (BioGRID) [PMID 30804502]; GPATCH4 (BioGRID) [PMID 30804502]; GPATCH8 (BioGRID) [PMID 30804502]; GPS2 (BioGRID) [PMID 30804502]; GRB2 (IntAct/BioGRID) [PMID 12577067, 19380743, 31980649]; GRWD1 (BioGRID) [PMID 30804502]; GSG1 (BIND) [PMID 15616580]; GSK3A (IntAct/BioGRID) [PMID 30824926]; GSK3B (IntAct/BioGRID) [PMID 30824926]; GSTP1 (BIND) [PMID 15765097]; GTF2E2 (BIND) [PMID 15765097].
H4C5 interacts with GTF2I (BioGRID) [PMID 27248496, 30804502]; GTF2IRD1 (BioGRID) [PMID 30804502]; GTF3C1 (BioGRID) [PMID 27248496, 30804502]; GTF3C2 (BioGRID) [PMID 30804502]; GTF3C3 (BioGRID) [PMID 27248496]; GTF3C4 (BioGRID) [PMID 27248496, 30804502]; GTF3C5 (BioGRID) [PMID 30804502]; GTPBP4 (BioGRID) [PMID 30804502]; H1-0 (BioGRID) [PMID 30804502, 35271311]; H1-1 (IntAct/BioGRID) [PMID 30021884]; H1-10 (BioGRID) [PMID 30804502]; H1-2 (IntAct/BioGRID) [PMID 27248496, 30021884, 30804502]; H1-4 (IntAct/BioGRID) [PMID 17540172, 30804502]; H1-5 (IntAct/BioGRID) [PMID 30021884, 30804502]; H1-6 (BioGRID) [PMID 30804502]; H2AC1 (IntAct) [PMID 27992841]; H2AC11 (IntAct/BioGRID) [PMID 24463511, 33961781]; H2AC12 (IntAct/DIP) [PMID 26237645, 30021884]; H2AC13 (IntAct/BioGRID) [PMID 24463511, 33961781]; H2AC14 (IntAct/BioGRID) [PMID 30021884]; H2AC15 (IntAct/BioGRID) [PMID 24463511, 33961781]; H2AC16 (IntAct/BioGRID) [PMID 24463511, 33961781]; H2AC17 (IntAct/BioGRID) [PMID 24463511, 33961781]; H2AC18 (BioGRID) [PMID 27248496]; H2AC19 (BioGRID) [PMID 27248496].
H4C5 interacts with H2AC20 (BioGRID) [PMID 8598932, 14578449, 22467210, 33961781]; H2AC21 (IntAct/BioGRID) [PMID 27248496, 30021884, 33961781]; H2AC25 (BioGRID) [PMID 30804502]; H2AC4 (IntAct/DIP/BioGRID) [PMID 20498094, 21743476, 27248496, 29643506, 30021884, 30287617 and 3 more]; H2AC6 (BIND) [PMID 15688035]; H2AC7 (IntAct/BioGRID) [PMID 27992841, 30804502]; H2AC8 (IntAct/DIP/BioGRID) [PMID 20498094, 21743476, 27248496, 29643506, 30021884, 30287617 and 3 more]; H2AX (IntAct/BioGRID) [PMID 16522924, 18285460, 20000738, 20224553, 24981860, 26095369 and 5 more]; H2AZ1 (BIND/IntAct/DIP/BioGRID) [PMID 11101893, 22493515, 24463511, 26237645, 27248496, 35271311]; H2AZ2 (IntAct/BioGRID) [PMID 24502978, 30804502]; H2BC1 (IntAct) [PMID 27992841]; H2BC10 (IntAct/DIP/BioGRID) [PMID 24463511, 26237645, 27992841, 34079125]; H2BC11 (BIND/IntAct/DIP/BioGRID) [PMID 15688035, 20498094, 21743476, 24981860, 27248496, 29643506 and 3 more]; H2BC12 (BioGRID) [PMID 27248496, 30804502]; H2BC12L (IntAct/BioGRID) [PMID 30021884]; H2BC13 (BIND/IntAct/BioGRID) [PMID 15688035, 30021884]; H2BC14 (IntAct/BioGRID) [PMID 30021884, 30804502, 35831314]; H2BC15 (BioGRID) [PMID 30804502]; H2BC17 (BioGRID) [PMID 27248496, 33961781]; H2BC18 (IntAct/BioGRID) [PMID 30021884]; H2BC20P (IntAct/BioGRID) [PMID 30021884]; H2BC21 (IntAct/BioGRID) [PMID 14578449, 30021884, 35271311]; H2BC3 (DIP/BioGRID) [PMID 25533843, 26237645, 27248496, 35938192]; H2BC4 (IntAct/DIP/BioGRID) [PMID 24463511, 26237645, 27992841, 34079125]; H2BC5 (IntAct/BioGRID) [PMID 27248496, 30021884, 30804502, 33961781].
H4C5 interacts with H2BC6 (IntAct/DIP/BioGRID) [PMID 24463511, 26237645, 27992841, 34079125]; H2BC7 (IntAct/DIP/BioGRID) [PMID 24463511, 26237645, 27992841, 34079125]; H2BC8 (IntAct/DIP/BioGRID) [PMID 24463511, 26237645, 27992841, 34079125]; H2BC9 (IntAct/BioGRID) [PMID 30021884, 30804502]; H3-3A (IntAct/DIP/BioGRID) [PMID 14718166, 21596426, 21724829, 23075851, 23142979, 24183680 and 8 more]; H3-3B (IntAct/DIP/BioGRID) [PMID 14718166, 21596426, 21724829, 23075851, 23142979, 24183680 and 8 more]; H3-4 (IntAct/DIP/BioGRID) [PMID 20498094, 20953179, 30021884]; H3-7 (BioGRID) [PMID 30021884, 33961781]; H3C1 (IntAct/DIP/BioGRID) [PMID 8598932, 12079350, 14578449, 14718166, 16622419, 18571423 and 25 more]; H3C10 (IntAct/DIP/BioGRID) [PMID 8598932, 12079350, 14578449, 14718166, 16622419, 18571423 and 25 more]; H3C11 (IntAct/DIP/BioGRID) [PMID 8598932, 12079350, 14578449, 14718166, 16622419, 18571423 and 25 more]; H3C12 (IntAct/DIP/BioGRID) [PMID 8598932, 12079350, 14578449, 14718166, 16622419, 18571423 and 25 more]; H3C13 (IntAct/DIP/BioGRID) [PMID 21596426, 23075851, 26167883, 27248496, 29104064, 30021884 and 1 more]; H3C14 (IntAct/DIP/BioGRID) [PMID 21596426, 23075851, 26167883, 27248496, 29104064, 30021884 and 1 more]; H3C15 (IntAct/DIP/BioGRID) [PMID 21596426, 23075851, 26167883, 27248496, 29104064, 30021884 and 1 more]; H3C2 (IntAct/DIP/BioGRID) [PMID 8598932, 12079350, 14578449, 14718166, 16622419, 18571423 and 25 more]; H3C3 (IntAct/DIP/BioGRID) [PMID 8598932, 12079350, 14578449, 14718166, 16622419, 18571423 and 25 more]; H3C4 (IntAct/DIP/BioGRID) [PMID 8598932, 12079350, 14578449, 14718166, 16622419, 18571423 and 25 more]; H3C6 (IntAct/DIP/BioGRID) [PMID 8598932, 12079350, 14578449, 14718166, 16622419, 18571423 and 25 more]; H3C7 (IntAct/DIP/BioGRID) [PMID 8598932, 12079350, 14578449, 14718166, 16622419, 18571423 and 25 more]; H3C8 (IntAct/DIP/BioGRID) [PMID 8598932, 12079350, 14578449, 14718166, 16622419, 18571423 and 25 more]; HADHA (BioGRID) [PMID 27248496, 30804502]; HADHB (BioGRID) [PMID 30804502]; HAT1 (IntAct/DIP/BioGRID) [PMID 9427644, 19862764, 22228774, 22615379, 28514442, 29104064 and 2 more]; HCFC1 (BioGRID) [PMID 30804502].
H4C5 interacts with HCFC2 (BioGRID) [PMID 30804502]; HDAC1 (IntAct/DIP/BioGRID) [PMID 10220385, 14578449, 21531907, 21983900, 24722339, 26496610 and 2 more]; HDAC2 (IntAct/DIP/BioGRID) [PMID 12140263, 12626569, 21531907, 24722339, 30804502, 35271311]; HDAC3 (BioGRID) [PMID 15832170, 24722339, 30804502]; HDAC4 (IntAct) [PMID 10220385]; HDAC5 (IntAct/BioGRID) [PMID 10220385, 21081666]; HDAC6 (IntAct/BioGRID) [PMID 10220385, 21090589, 35676659]; HDAC7 (BIND) [PMID 15616580]; HDAC8 (BioGRID) [PMID 10926844, 21499270]; HDAC9 (BioGRID) [PMID 12590135]; HDGF (IntAct/BioGRID) [PMID 21907836]; HDGFL2 (BioGRID) [PMID 30804502]; HEATR1 (BioGRID) [PMID 30804502]; HELLS (BioGRID) [PMID 30804502]; HELQ (IntAct/BioGRID) [PMID 24981860]; HERPUD1 (BIND) [PMID 15765097]; HERPUD2 (BioGRID) [PMID 20943666]; HES5 (IntAct) [PMID 25490446]; HES7 (BioGRID) [PMID 30804502]; HESX1 (BIND) [PMID 15688037]; HEXIM1 (BioGRID) [PMID 29845934]; HEY1 (BIND) [PMID 15765097]; HIF1A (BioGRID) [PMID 27320910, 30804502]; HIGD1A (BioGRID) [PMID 30804502]; HIRA (BioGRID) [PMID 21724829, 30804502, 33961781].
H4C5 interacts with HIRIP3 (BioGRID) [PMID 22863883, 30804502]; HJURP (IntAct/BioGRID) [PMID 19410544, 20080577, 21478274, 33961781]; HLA-A (BIND) [PMID 15688035]; HLTF (BioGRID) [PMID 27248496, 30804502]; HMBOX1 (BioGRID) [PMID 30804502]; HMG20A (BioGRID) [PMID 27248496, 30804502]; HMG20B (BioGRID) [PMID 30804502]; HMGA1 (IntAct/BioGRID) [PMID 30021884, 30804502, 35271311]; HMGA2 (BioGRID) [PMID 36835656]; HMGB1 (IntAct/BioGRID) [PMID 29721183, 30804502]; HMGB2 (BioGRID) [PMID 27248496]; HMGN1 (BIND/BioGRID) [PMID 15345777, 30804502]; HMGN2 (IntAct/BioGRID) [PMID 30021884, 30804502]; HMGN3 (BioGRID) [PMID 30804502]; HMGN4 (BioGRID) [PMID 30804502, 33961781]; HMGN5 (BioGRID) [PMID 30804502, 35271311]; HMGXB4 (BioGRID) [PMID 30804502]; HNRNPA0 (BioGRID) [PMID 27248496, 30804502]; HNRNPA1 (BioGRID) [PMID 30804502]; HNRNPA2B1 (BioGRID) [PMID 27248496, 30804502]; HNRNPA3 (IntAct/BioGRID) [PMID 24502978, 27248496, 30804502]; HNRNPAB (BioGRID) [PMID 27248496, 30804502]; HNRNPC (BioGRID) [PMID 27248496, 30804502]; HNRNPCL2 (IntAct) [PMID 24502978]; HNRNPD (BioGRID) [PMID 26318153, 27248496, 30804502].